MRE11A
Homo sapiens, Harmonizome dataset Pathway Commons Protein-Protein Interactions

MRE11 meiotic recombination 11 homolog A (S. cerevisiae). This gene encodes a nuclear protein involved in homologous recombination, telomere length maintenance, and DNA double-strand break repair. By itself, the protein has 3' to 5' exonuclease activity and endonuclease activity. The protein forms a complex with the RAD50 homolog; this complex is required for nonhomologous joining of DNA ends and possesses increased single-stranded DNA endonuclease and 3' to 5' exonuclease activities. In conjunction with a DNA ligase, this protein promotes the joining of noncomplementary ends in vitro using short homologies near the ends of the DNA fragments. This gene has a pseudogene on chromosome 3. Alternative splicing of this gene results in two transcript variants encoding different isoforms. [provided by RefSeq, Jul 2008] (NCBI Entrez Gene Database, 4361)

Link: http://www.ncbi.nlm.nih.gov/gene/4361
Set type: interacting protein
Association: protein-protein associations from low-throughput or high-throughput protein-protein interaction data
Measurement: association by data aggregation

Genes (1089):
IMPDH2 EEF1G RPL18 BMP2K RPS20 DDOST EIF3I CPSF2 COPS6 STAG2 RACK1 PLEC RBM10 SYMPK SIK3 RARS1 MORF4L1 PAXIP1 COPG1 PPIA MYL6 KLB COPS5 PRCC RPS24
TRRAP FUS RTCB ATP5F1B BACH1 AP3B1 KRT4 RPL5 PSMC1 SSUH2 ANXA11 SF3B2 SERBP1 PABPN1 CHMP2A KRT10 HNF4A BUB3 NIPBL RPL31 MLKL PPL DHX9 YLPM1 SF3A2
RPL27 TUBB4B AP2B1 WAPL CCT4 DDX1 BCAP31 DEPDC7 SNX12 USP11 IARS1 BUB1B DOCK5 PSMD4 GPS2 NUAK1 PARP1 CCNT1 PSMD3 RPS2 ANP32A CHLSN PTBP1 NQO2 PARP4
GYS1 DYNLL1 PSMC2 ARID1A DSP MYO15B POGZ PPP2R1A GTF2I HAUS7 TP53 ABCF1 VIM PSMD13 NSUN5 GTF3C2 MPP2 GAPDH SIRT1 RPS4X SMC2 DDX39A MTREX KRT7 HTT
PAK1 ATRX LENG9 WRNIP1 MDM2 RFC1 CWC15 PRKAA1 MAP7 DNM2 RPS29 XPO6 PKN1 PSMD1 H4C6 PARP2 CNOT3 UBE2Q1 SCAF8 PRPF40A ILF2 ORC2 GATAD2B ETV6 PIK3R4
HUWE1 COPA RPL18A EPS8L2 DDX3X UBA52 GNAS RPL17 DDX17 SERPINB12 SF3B4 PTBP2 DYNC1LI2 EIF4A1 BCLAF1 PARVB MCM5 RPL27A SMARCA2 PRPF6 RANBP2 SNRPB2 FIP1L1 APBB1IP TLN1
ARAP1 RNF2 MED16 SEPTIN9 TRIM21 AGRN TMED2 HNRNPU ALYREF GTF3C1 PELO TTK NACC1 PRKDC EHD4 DYNC1I2 NIP7 RPL23A ZNF24 AAK1 CPSF1 IRF3 UBA5 ECPAS PRKAG2
DIAPH1 GEMIN4 RPN1 EXOC2 BRD7 GOLGB1 GTF3C3 HSPA6 NUP37 HIC2 DEK GTF3C5 CNOT1 RPL7A CAPG RPA3 CTNNA1 NR2F6 ACACA EIF3G GEMIN6 OXSR1 SFI1 EIF2B4 RAD50
COPB1 SPO11 SEC24C PTBP3 TRMT1L RAD21 SEC61A1 ELAVL1 HSPA9 RUVBL1 BUB1 DDX42 DDX19A PCNT ANXA2 VPS36 RPS21 USP10 NPM1 POLD1 SUGT1 CTTN PRKACA AP1B1 YWHAZ
XRN2 S100A9 SMCHD1 CDKN2AIP NDC80 NF1 PSMC5 CAND1 CAT XPO1 ARCN1 EBNA1BP2 RBM15 EXOC3 TAOK1 EFTUD2 PNN SKP2 EIF3A KRT9 INTS8 KIF27 SF3B1 HNRNPC TUBA3E
ARFGEF2 DCTN1 AFG2B INTS3 RPA2 KIF11 COPB2 G3BP2 RPL26L1 RPL14 EIF2S3 MCM7 MLEC PICALM WRN LRRC40 SUB1 CKAP5 MAPK8 RAN LIG1 PRMT1 ANXA7 HSD17B4 BABAM1
KRT19 AKAP8 PPP1R10 RPS18 USP7 KEAP1 NBN TARDBP USP48 KDM1A DCLRE1B XPO5 WDR33 DDX23 RPL6 SRPK1 ATM RPS8 BRD2 HNRNPA0 FLNA CDK12 LIMS1 EXOC7 SUPT16H
HNRNPL DDX20 GSPT1 LYZ MPHOSPH9 SMARCA5 ABCF3 PKP3 MAP3K11 SMARCD1 LARP1 API5 GRWD1 CDC20 RPL7 CLP1 FARSA FBXO45 IK HACD3 FEN1 INTS1 SMARCE1 MSH2 BRD8
RPS9 FAM120A ACIN1 EXOC5 CAD TMOD3 CSK PRPF19 CCNE1 MSH3 RBMX HNRNPDL EXOC1 KRT18 SNRPD3 PCBP1 IPO5 PSMD2 PFKM TANK ENAH POLR3E LMNA PSMC3 TCEAL1
RPS3 CDC5L ARFIP1 RFX1 APOB TGM3 HNRNPH1 PAK4 RRBP1 MCM4 ACTR1A NUP155 ZNF638 CUL1 EEF1D RBM7 RALY U2AF1 CTNND1 ANLN TERF2 RPA1 EIF3B BLM GNL3
ORC3 UMPS PUM2 DTYMK EXOSC6 CAMK2G CLASP1 SEPTIN7 CPSF6 STING1 CAVIN1 RECQL5 PGAM5 HIP1R IGF2BP1 BID TNPO1 IGF2BP3 PURA YWHAE CNOT12 SENP3 PRKCA NUDC SMARCAD1
GTF3C4 SIN3A HELLS RNF8 GSN FASN SNRPE DDX21 WDR5 EIF3E APEX1 NSUN2 PSMA2 DDX6 SART1 KRT78 RIF1 ULK3 RING1 ERCC1 VASP HNRNPK GNB3 DNM1L SRSF5
RPL13A RFX5 WIZ PSMD12 PSMA7 HTATSF1 MTA2 PKM SEC23A TAF12 PARVA RBM45 PCNA NELFB GANAB UPF1 DDX46 MVP EIF4B RPS13 FYTTD1 BCAS2 DLST NFIC RAVER1
SMARCC1 SNRPD1 DDR1 DNAJC10 RPS23 AP2A1 TAF5L LARP4B PSMA6 PFKP TMED10 EXOSC10 SRSF7 VPS33A SMARCC2 SNAPC4 CDC16 IPO7 PABPC1 RPS14 MLH1 RPS3A KIFBP TMPO CCT2
TNK1 DRG1 ATF2 DAXX CDK1 SHMT2 SNRNP70 SIK2 YWHAQ DDB1 SNRPD2 UTRN LUC7L2 RNF32-DT PPP1CA POLR2E TOX4 CSNK2A1 RPL37A TTN MACF1 ADNP YBEY CAMKK2 CALCOCO2
HBS1L AFG2A TUBA1C MARS1 SND1 NUF2 SUMO2 HSPB1 BRIX1 NR2F2 RPS7 MAGED2 KIF21A ATAD3B SCRIB RFC3 RUVBL2 CHERP FERMT1 LGALS3BP DMAP1 DPF2 SNUPN KRT16 RPLP1
HNRNPA3 PUF60 ZNF326 POLR1C RBBP4 NCAPH RIOK1 ANAPC7 SEC31B FLNB BCL7C NCAPG DSC1 AIMP2 HDAC2 THOC1 RBM39 SRSF2 NUP93 DDX5 UPF2 MYCBP2 GOLGA2 DIDO1 ARGLU1
IKBKE DNAJA1 ITPK1 TUBA4A CAPRIN1 KRT15 HNRNPUL2 CHD3 RBM17 HEBP1 KANSL1 MDC1 RPL8 PDHB AZI2 ANAPC2 STAU1 YBX1 AP2M1 MAPK14 DST KRT77 EIF5B RPS19 SRP54
RPLP0 ALDH3A2 DOCK2 RPS16 KTN1 SMC4 EHD1 UBE2M INTS13 ARF5 CLINT1 SMN2 POLR2A KRT2 ZC3HC1 PRDX1 SF3A3 TANC2 EIF4A2 KCTD6 HRNR ATR AIMP1 PKN2 UCHL5
COPG2 SMC1A PDCD6IP RPS6 PRPF4 HNRNPA1 EGFR RPL4 DOCK8 STK3 PPM1D SMC3 NET1 SPRYD3 PSMC4 KRT17 TNK2 PRPF3 IQGAP1 CPNE3 STK10 NAT10 UBE2N KPNB1 SRRM1
HSPA5 NFKB2 RPL24 RANGAP1 NCAPD2 RPL23 METTL13 ERAL1 RPS25 EIF3H FLG2 NLRP2 SSX2IP PABPC4 RPL22 CSE1L FANCD2 DHX8 CLTC PCBP2 NCOR1 TPX2 MAP2K4 ANAPC1 ATP5F1A
SNRNP40 HDLBP MELK ZBTB7C DCD RTRAF SRP19 EIF2S1 AHNAK VPS33B MAGEE2 PTK2B RPL30 EIF2B2 VCP KRT13 RPS6KA3 KARS1 RPS5 PRKCSH SHROOM3 RPL15 LIMA1 NONO LARS1
EDC4 KMT2D RFC5 THOC2 PPFIA1 MAP2K2 AQR FUBP1 EIF2B3 AMOT SNW1 IPO9 RPS27 ELP1 SMARCB1 RACGAP1 GEMIN5 MARK3 CCT6A SNX2 CDC27 RPS10 OLA1 MED12L HNRNPR
MYBBP1A RPS6KA6 PIM1 UBL4A ECT2 FBXO22 TUBGCP4 XIAP SCYL2 PRPF8 MCM2 EEFSEC SRP72 LRWD1 SUMO1 SRP9 KRT1 GTPBP1 S100A8 TRIM28 DCLRE1C ERCC6L PSMD11 KRT6B SPEN
ACTB TIAL1 HMGB1 GPRC5A GTSE1 RPS28 POLR1B MDN1 PDPK1 SRSF1 PRKAB1 TSG101 CAMK1D TFG H2AX TLN2 NUP107 DDX19B DDX39B TAF15 EPPK1 TP53BP1 SRRM2 PRKAA2 KPNA2
MCM6 SNRPA1 TWF1 NUDT21 INTS12 KRT8 PUM1 SETX GAK TUBB3 SF3B3 TBKBP1 POLR3D BTAF1 CS SYNCRIP CHEK2 SQSTM1 NOLC1 FAF1 EIF4A3 MAP2K7 SUPV3L1 TNIK SF3A1
FLII PCF11 PRKAB2 STAT3 SRP68 HNRNPAB HSP90B1 SREK1 GIGYF2 EEF2 GMPS BZW1 POLE EEA1 LRRFIP1 PSMA4 CAPZA1 XRCC6 MYO6 RAD18 ACTL6A THRAP3 RPL10A CCT3 RNF130
TUBB ROCK2 EWSR1 SURF4 DOCK1 STAG1 KNL1 RPS6KB2 EIF3F DLAT TUBA1B CHD4 TNFAIP2 STK33 MAP2K3 PRKCD RPS6KA4 NAP1L1 PDIA4 EXOC4 CCT7 KRT73 AURKB COPE PPP2R1B
STK4 CALR DSG1 GULP1 CKAP4 NOP2 H1-1 RAE1 ACOT8 SRSF4 HIRA RFC2 HDAC6 RPS12 CHD8 MARK2 TRAP1 KPNA1 RBBP7 WDR18 YY1 U2AF2 HNRNPUL1 ACTN4 QARS
CPSF7 KIAA0930 HDAC1 KRT5 RPL12 UBN1 ITGB4 EIF2S2 FANCI GSDME TRIP12 EIF3D SMARCA1 EIF3L ACTR2 RPL36 TUBG1 PLRG1 SMARCA4 DHX15 RPL3 ATP2A2 FER KAT5 LRRC47
RPL19 TBL1XR1 KHDRBS1 SRSF11 SHC1 ELF2 DARS1 KRT14 NRG1 HSPH1 MARK1 SHOC2 USP39 PBRM1 EHMT1 SNRPA CARD10 ETF1 UBE2S DDX47 SEC23B ALB BRCA1 HSP90AB1 TCEAL4
GSK3B PRP4K IDS EIF4G1 PSMB1 POLR1A TRIP13 MAP1B XRCC4 HNRNPA2B1 NCOR2 PLK1 ARHGEF1 DYNC1LI1 NIBAN2 NELFCD BZW2 RXRB MARK4 RPL35A RPL10 YEATS4 MAD1L1 SPTBN1 SRP14
RPS11 MED12 THAP1 EPB41L3 PDLIM7 CSTF3 TUFM RBM4 STRAP KRT80 ASAH1 SRSF6 OSBPL10 RNF17 OSBPL9 RPL13 HSPA1B GTPBP4 TCEAL2 DYNC1H1 NUMA1 KIF2C CDC73 JUP SIRT7
NUCLEOLIN GNA14 HSPD1 EZR EP300 FHOD1 SGPL1 CCT5 RFC4 ABCD3 KRT6A GSK3A LAMB2 COPS3 HNRNPD SFPQ MSH6 IVNS1ABP TUBGCP2 RRM2B SRSF3 PRKAG1 MBD3 PSMC6 TRUB1
STK24 ENO1 MTA3 ARF4 STAB1 CPSF3 USP24 YBX3 LMO7 LDLRAP1 HSPA4 TAF9 EPRS1 CDK3 CAMK2D DDX41 ACOX1 AURKA HNRNPM TBK1 LRRC1 HSP90AA1 PAN2 RCOR1 INTS6
BRD4 NEK1 ARG1 LAS1L CHD1L HLTF RPSA KIF4A BAZ1A MYH9 BARD1 EIF4G2 CCNB1 RBBP5 VPS51 OTUD1 RPS6KA1 MET HSPA12A RPL11 CIAO1 MED4 UNC45A CPSF4 NR2C2
GATAD2A SIPA1L1 TUBGCP3 DNAJC13 PWP1 SPTAN1 EED USP4 ARHGEF2 VRK1 SEH1L CCT8 ILK PSMB4 PSTPIP2 XRCC5 ANXA1 PHGDH CDK9 MATR3 SPR TJP1 MORF4L2 NSF CHD7
RBBP8 EIF2D SNRNP200 DIAPH3 UBC NUP153 ILF3 PHB1 SYK RPN2 RBM14 EEF1A1 RPS26 YWHAG TPR CHEK1 SACK1H PIGK MCM3 TMED9 EIF3C TERF2IP CNOT10 TCP1 EMD
HNRNPF USO1 KTI12 HSPA8 COL8A1 U2SURP YTHDC2 GCN1 RPS15A NMT1 PELP1 TUBB1 DCTN2 CDC23
